Curated Gene Ontology annotations of one organism
Evidence codes: EXP inferred from experiment; IDA direct assay; ISS sequence or structural similarity

extracellular region (cellular component, GO:0005576)
- Q90W54 (L-amino-acid oxidase): located in, EXP PMID:11341935
- P21858 (Disintegrin halysin): located in, EXP PMID:1888330
- P01021 (Bradykinin-potentiating and C-type natriuretic peptides): located in, EXP PMID:10866809; located in, EXP PMID:10519653; located in, EXP PMID:4730295

mitochondrial inner membrane (cellular component, GO:0005743)
- MT-CYB (Cytochrome b): located in, ISS

plasma membrane (cellular component, GO:0005886)
- P0DQU2 (Aminopeptidase A): located in, EXP PMID:18384831

L-amino-acid oxidase activity (molecular function, GO:0001716)
- Q90W54: enables, EXP PMID:11341935

glutaminyl-peptide cyclotransferase activity (molecular function, GO:0016603)
- QPCT (Glutaminyl-peptide cyclotransferase): enables, ISS

glutamyl aminopeptidase activity (molecular function, GO:0004230)
- P0DQU2: enables, EXP PMID:18384831

zinc ion binding (molecular function, GO:0008270)
- QPCT: enables, ISS

blood coagulation (biological process, GO:0007596)
- Q9YI92 (Snaclec mamushigin subunit beta): involved in, IDA PMID:9657448
- Q9YGG9 (Snaclec mamushigin subunit alpha): involved in, IDA PMID:9657448

protein maturation (biological process, GO:0051604)
- QPCT: involved in, ISS

Organism: Gloydius blomhoffii
